Disease: Herpes encephalitis
Species: Homo sapiens
Database: DisGeNET, curated associations
UMLS: C0276226
Class: Disease or Syndrome

Associated genes (7):
- TLR3 (toll like receptor 3): score 0.70; CTD, ORPHANET; 1 papers
- UNC93B1 (unc-93B1 regulator of TLR signaling): score 0.64; CTD, ORPHANET; 1 papers
- TICAM1 (TIR domain containing adaptor molecule 1): score 0.63; CTD, ORPHANET; 1 papers
- TRAF3 (TNF receptor associated factor 3): score 0.53; CTD, ORPHANET; 1 papers
- TBK1 (TANK binding kinase 1): score 0.43; ORPHANET; 1 papers
- IRF3 (interferon regulatory factor 3): score 0.33; CTD; 0 papers
- SNORA31 (small nucleolar RNA, H/ACA box 31): score 0.31; GENOMICS_ENGLAND; 1 papers
